Set: COR-L23
Species: Homo sapiens
Database: Enrichr library DepMap CRISPR GeneDependency CellLines 2023
Set type: genes whose CRISPR knockout reduces the fitness of a cancer cell line
Resource: https://depmap.org/

Genes (396):
ABHD11, ACACA, ADH1A, ADSS2, AGAP9, AGO3, AHCYL1, ALDOC, ANKRD65, AQP7, ARHGEF7, ASPM, ATP2B4, ATXN10, BAP1, BCAN, BCL2L12, BOLA3, BRAT1, BRI3, BRMS1, BSG, BTAF1, C17orf58, C22orf39,
C5orf15, C9orf78, CAD, CARS2, CASC3, CBFB, CBX1, CCDC74B, CCNC, CD164, CDC25A, CDC25B, CDK8, CHST10, CKS2, CMC1, CMIP, CNOT2, CNOT9, CNPY2, COASY, COG2, COP1, COX4I1, COX6B1,
CRAMP1, CRYGD, CS, CTAGE9, CTC1, CTRB2, CTXN1, CXADR, CXCL1, CXCL2, CYS1, DCAF10, DDX1, DDX39A, DET1, DGKE, DNAJA1, DPH1, DPM1, DPPA3, DROSHA, DUSP4, DYNC1LI2, E2F3, EARS2,
ECE2, EEF1A1, EFR3A, EIF1AY, EIF5AL1, EIF5B, ENDOG, ENTR1, EPOP, ERAL1, ESRP2, FAM222B, FAM50A, FARS2, FASN, FCGR1A, FKBPL, FOSL1, FOXO3, FOXO3B, FURIN, GFM1, GJA3, GLRX5, GMNN,
GNAQ, GOLGA6B, GOLGA6D, GOLGA8N, GP1BB, GPATCH1, GPI, GRSF1, H2AC25, H2AC7, H2AC8, H2BC3, HAPLN2, HCN2, HEXIM1, HMBS, HNRNPA3, HSBP1, HSD17B10, HTATIP2, IBA57, IDH3A, IGF1R, IMMT, IMPDH2,
INS, INTS15, INTS4, IQCB1, IRS2, ISCA1, KIAA2013, KIF20B, KNTC1, KRAS, KRT8, KRTAP10-9, KRTCAP2, LARP4, LCE1F, LCE2C, LLPH, LONRF2, LRRC73, LYPLA2, MAEA, MAP1LC3B, MAP1LC3B2, MBTD1, MEAF6,
MED16, MED19, MED23, MED24, METTL17, MGAT2, MMACHC, MPHOSPH8, MRM2, MRPL1, MRPL12, MRPL15, MRPL16, MRPL18, MRPL19, MRPL2, MRPL20, MRPL22, MRPL23, MRPL28, MRPL44, MRPL46, MRPL47, MRPL48, MRPL50,
MRPL51, MRPL54, MRPL58, MRPL9, MRPS18B, MRPS2, MRPS25, MRPS26, MRPS27, MRPS35, MRPS6, MRPS7, MRPS9, MT2A, MTFMT, MTRF1L, MTRFR, MUC20, MXRA7, MYBL2, MYL12A, MYO1A, NAA35, NASP, NDE1,
NDUFA2, NDUFA8, NDUFAF3, NDUFAF4, NDUFB1, NDUFB11, NDUFB2, NDUFB5, NDUFB6, NDUFC1, NDUFS1, NDUFS2, NDUFV1, NFE2L3, NFU1, NISCH, NOA1, NPM1, NR2C2AP, NUDCD2, NUP35, NUP58, NUTM2A, NXT1, OR10C1,
OR1D5, OR2C3, OR2M3, OR4D5, OR51I2, OR51M1, OR6B3, OR9A2, ORC3, OTUD5, PABIR1, PARL, PCNX3, PDCD5, PDCD6, PGLS, PHF8, PI4KB, PIK3CA, PIK3R4, PLEKHG4, PLG, POLR1D, PPIB, PPP6C,
PPP6R3, PRDX2, PROCA1, PRODH, PSG2, PSMF1, PSMG1, PTAR1, PTCD1, PTMS, PTOV1, PTP4A2, PTPRF, QRSL1, RAB10, RAB6A, RASA4, RBM10, RBM18, RBM33, RCOR1, RELA, RGP1, RHOA, RMI2,
RNASEK, RNF115, RNF123, RNF168, RPIA, RPL13A, RPL15, RPL21, RPL23A, RPL35A, RPL36A, RPL6, RPL7L1, RPP25L, RPRD1B, RPS10, RPS2, RPSA, RRAGC, RRN3, RSAD1, RSPH9, SCG5, SDHAF1, SDHAF2,
SDHB, SETDB1, SFTPA1, SHISA5, SHLD2, SKI, SLC16A1, SLC25A5, SLC2A1, SLC38A2, SLC39A10, SLC39A4, SLC6A6, SMAGP, SMG1, SMIM7, SNAP29, SNRPD3, SOCS5, SOX9, SPAG5, SPAG9, SPRR1B, SSBP1, SSBP3,
STAMBP, STARD7, STX4, STXBP3, SUMO2, SURF4, SUZ12, SYNCRIP, TACC3, TADA2A, TAX1BP3, TBC1D28, TBC1D2B, TBL1XR1, TDG, TEAD4, THOC6, TIMM17A, TIPARP, TMT1A, TNNT2, TRIM43, TRIM61, TRIP13, TSC2,
TSC22D2, TUBB4B, TUFM, UBE2F, UBE2H, UBE2V1, UBR5, UCN, UMPS, UNC50, UQCC3, UQCR11, UQCRB, UQCRQ, USE1, USP17L10, USP17L13, USP18, VEZF1, VPS29, VPS36, VPS45, VPS52, VTI1B, WAC,
WAPL, WARS2, WASHC2C, WDR26, WDR36, WDR48, WDR70, WDR73, WDR83OS, WWTR1, YEATS2, YIPF3, YPEL1, YTHDF2, ZDHHC11, ZFP36L1, ZMYND8, ZNF687, ZNF705B, ZNF91, ZNF98
